granulocyte chemotaxis
Homo sapiens, miEAA, miRPathDB GO Biological process mature

microRNAs (2):
- hsa-miR-146a-5p
- hsa-miR-199a-5p
